Relations of Homo sapiens PABPC3 in curated interaction databases, through Pathway Commons

PABPC3 interacts with ACTA1 (IntAct) [PMID 26184334]; AGO1 (IntAct) [PMID 17932509]; ANLN (BioGRID) [PMID 31586073]; APP (BioGRID) [PMID 21832049]; ARHGAP24 (BioGRID) [PMID 36168627]; ARRB2 (IntAct/BioGRID) [PMID 17620599]; ATXN2 (IntAct) [PMID 26184334]; ATXN2L (IntAct) [PMID 26184334]; AURKB (BioGRID) [PMID 31586073]; AXL (IntAct/BioGRID) [PMID 31980649]; BCAR1 (IntAct) [PMID 28007913]; BMI1 (IntAct/BioGRID) [PMID 34316702]; BRIX1 (BioGRID) [PMID 26344197]; C1QBP (IntAct) [PMID 26184334]; CALR (IntAct/BioGRID) [PMID 30021884]; CDK7 (BioGRID) [PMID 36042349]; CFTR (IntAct/BioGRID) [PMID 26618866]; CHMP4B (BioGRID) [PMID 31586073]; CHMP4C (BioGRID) [PMID 31586073]; CIT (BioGRID) [PMID 31586073]; CNBP (IntAct/BioGRID) [PMID 17353931, 26344197]; CRB1 (IntAct) [PMID 26184334]; CRY1 (BioGRID) [PMID 25756610]; CSTF3 (BioGRID) [PMID 26344197]; DCP1B (IntAct) [PMID 26184334].
PABPC3 interacts with DDX5 (IntAct) [PMID 26184334]; DDX6 (IntAct) [PMID 26184334]; DUSP1 (IntAct/BioGRID) [PMID 31980649]; ECT2 (BioGRID) [PMID 31586073]; EDC3 (IntAct) [PMID 26184334]; EDC4 (IntAct) [PMID 26184334]; EEF1A1 (BioGRID) [PMID 26344197]; EEF1A2 (BioGRID) [PMID 26344197]; EIF4E (BioGRID) [PMID 26344197]; EIF4ENIF1 (IntAct) [PMID 26184334]; ESR1 (IntAct) [PMID 25604459]; ESR2 (IntAct) [PMID 21182203, 25604459]; FBXO7 (BioGRID) [PMID 27503909]; FXR2 (IntAct) [PMID 26184334]; G3BP1 (IntAct) [PMID 26184334]; G3BP2 (IntAct) [PMID 26184334]; GAB1 (IntAct/BioGRID) [PMID 31980649]; GALK2 (IntAct/BioGRID) [PMID 28514442, 33961781]; GAN (BioGRID) [PMID 26460568]; GTF3C4 (BioGRID) [PMID 33961781]; HEXIM1 (BioGRID) [PMID 29845934]; HNRNPH1 (IntAct) [PMID 26184334]; HNRNPH2 (IntAct) [PMID 26184334]; HTRA4 (IntAct/BioGRID) [PMID 31470122]; JPH3 (IntAct) [PMID 32814053].
PABPC3 interacts with KIF14 (BioGRID) [PMID 31586073]; KIF20A (BioGRID) [PMID 31586073]; KIF23 (BioGRID) [PMID 31586073]; KRTAP13-3 (BioGRID) [PMID 33961781]; LARP7 (BioGRID) [PMID 29845934]; LCTL (IntAct) [PMID 26184334]; LSM12 (IntAct) [PMID 26184334]; LSM14A (IntAct) [PMID 26184334]; LSM14B (IntAct) [PMID 26184334]; LSM2 (IntAct) [PMID 26184334]; LUC7L2 (BioGRID) [PMID 34907164]; MAP1B (IntAct) [PMID 26184334]; MCM2 (BioGRID) [PMID 25963833]; MCRIP1 (IntAct) [PMID 26184334]; MCRIP2 (IntAct) [PMID 26184334]; MEPCE (BioGRID) [PMID 29845934]; MGMT (BioGRID) [PMID 16226712]; MKRN3 (BioGRID) [PMID 33744966, 34143182]; MTA2 (IntAct/BioGRID) [PMID 31980649]; MYH4 (IntAct) [PMID 26184334]; NFATC3 (IntAct/BioGRID) [PMID 35140242]; NFX1 (BioGRID) [PMID 17267499]; NUFIP2 (IntAct) [PMID 26184334]; PABPC1 (IntAct) [PMID 26184334]; PABPC4 (IntAct) [PMID 26184334].
PABPC3 interacts with PAN3 (BioGRID) [PMID 26344197]; PAPOLA (BioGRID) [PMID 26344197]; PATL1 (IntAct) [PMID 26184334]; PEBP1 (BioGRID) [PMID 26344197]; PHETA1 (BioGRID) [PMID 33961781]; PLEKHA4 (BioGRID) [PMID 31091453]; PRC1 (BioGRID) [PMID 31586073]; PRKN (BioGRID) [PMID 24244333, 35256949]; RC3H1 (BioGRID) [PMID 30209976]; RC3H2 (BioGRID) [PMID 30209976]; RPL13A (IntAct) [PMID 26184334]; RPL14 (IntAct) [PMID 26184334]; RPL24 (IntAct) [PMID 26184334]; RPL29 (IntAct) [PMID 26184334]; RPL7 (IntAct) [PMID 26184334]; RPLP0 (IntAct) [PMID 26184334]; RPS13 (IntAct) [PMID 26184334]; RPS3 (IntAct) [PMID 26184334]; RPS4X (IntAct) [PMID 26184334]; RPS8 (IntAct) [PMID 26184334]; RUVBL1 (BioGRID) [PMID 33961781]; SFPQ (IntAct) [PMID 26184334]; SNRPD3 (IntAct) [PMID 26184334]; SNU13 (BioGRID) [PMID 26344197]; SOD1 (BioGRID) [PMID 26344197].
PABPC3 interacts with SRC (IntAct/BioGRID) [PMID 31980649]; SRRM2 (IntAct) [PMID 26184334]; STAT1 (IntAct) [PMID 26966684]; TENT5D (IntAct/BioGRID) [PMID 32296183]; TFCP2 (BioGRID) [PMID 31501420]; TMOD2 (BioGRID) [PMID 26344197]; TP53 (BioGRID) [PMID 32807901]; TPT1 (IntAct) [PMID 27607350]; TRIM25 (BioGRID) [PMID 29117863]; TRIM54 (IntAct/BioGRID) [PMID 31391242]; TRIM67 (BioGRID) [PMID 36215168]; WFS1 (IntAct) [PMID 32814053]; WWOX (BioGRID) [PMID 24550385]; YAP1 (BioGRID) [PMID 31501420]; YBX1 (IntAct) [PMID 22118625, 23986595, 26184334]; ZC3H3 (IntAct/BioGRID) [PMID 26186194, 28514442, 33961781]; ZNF746 (BioGRID) [PMID 25315684]; ZRANB1 (BioGRID) [PMID 35944360].